JUND (part 1 of 4)
Homo sapiens, Harmonizome dataset ENCODE Transcription Factor Targets

jun D proto-oncogene. The protein encoded by this intronless gene is a member of the JUN family, and a functional component of the AP1 transcription factor complex. This protein has been proposed to protect cells from p53-dependent senescence and apoptosis. Alternative translation initiation site usage results in the production of different isoforms (PMID:12105216). [provided by RefSeq, Nov 2013] (NCBI Entrez Gene Database, 3727)

Link: http://www.ncbi.nlm.nih.gov/gene/3727
Set type: transcription factor
Association: target gene-transcription factor associations by binding of transcription factor near transcription start site of gene
Measurement: transcription factor DNA-binding by ChIP-seq

Genes (10924):
A2M AAAS AACS AADACL3 AADAT AAGAB AAK1 AAMDC AAMP AANAT AAR2 AARD AARS1 AARS2 AARSD1 AASDH AASDHPPT AASS AATF ABAT ABCA1 ABCA10 ABCA11P ABCA12 ABCA15P
ABCA17P ABCA2 ABCA3 ABCA4 ABCA5 ABCA7 ABCA8 ABCB10 ABCB4 ABCB6 ABCB7 ABCB8 ABCB9 ABCC1 ABCC10 ABCC11 ABCC13 ABCC2 ABCC3 ABCC4 ABCC5 ABCC6 ABCC6P1 ABCC6P2 ABCC8
ABCD1 ABCD2 ABCD3 ABCD4 ABCE1 ABCF2 ABCF3 ABCG1 ABCG2 ABCG4 ABCG5 ABCG8 ABHD1 ABHD10 ABHD11 ABHD12 ABHD13 ABHD14A ABHD14A-ACY1 ABHD14B ABHD15 ABHD16A ABHD17A ABHD17B ABHD17C
ABHD18 ABHD2 ABHD3 ABHD4 ABHD5 ABHD6 ABHD8 ABI1 ABI2 ABI3 ABI3BP ABITRAM ABL1 ABL2 ABLIM1 ABLIM2 ABLIM3 ABO ABR ABRACL ABRAXAS1 ABRAXAS2 ABT1 ABTB1 ABTB2
ABTB3 ACAA1 ACAA2 ACACA ACAD10 ACAD11 ACAD8 ACAD9 ACADM ACADS ACADSB ACADVL ACAP1 ACAP2 ACAP3 ACAT1 ACAT2 ACBD3 ACBD4 ACBD5 ACBD6 ACBD7 ACCS ACCSL ACD
ACE ACE2 ACER2 ACER3 ACHE ACIN1 ACKR1 ACKR3 ACKR5 ACLY ACO1 ACO2 ACOT1 ACOT11 ACOT12 ACOT13 ACOT2 ACOT4 ACOT7 ACOT8 ACOT9 ACOX1 ACOX2 ACOX3 ACOXL
ACP1 ACP2 ACP3 ACP5 ACP6 ACP7 ACRBP ACSF2 ACSF3 ACSL1 ACSL3 ACSL4 ACSL5 ACSL6 ACSM1 ACSM2A ACSM2B ACSM3 ACSM4 ACSM5 ACSS1 ACSS2 ACSS3 ACTA1 ACTA2
ACTB ACTBL2 ACTC1 ACTG1 ACTL10 ACTL6A ACTL6B ACTL7A ACTL8 ACTL9 ACTMAP ACTN1 ACTN2 ACTN3 ACTN4 ACTR10 ACTR1A ACTR1B ACTR2 ACTR3 ACTR3B ACTR3C ACTR5 ACTR6 ACTR8
ACTRT2 ACTRT3 ACVR1 ACVR1B ACVR1C ACVR2A ACVR2B ACVRL1 ACY1 ACY3 ACYP1 ACYP2 ADA ADAM10 ADAM12 ADAM15 ADAM17 ADAM19 ADAM22 ADAM23 ADAM30 ADAM3A ADAM9 ADAMTS1 ADAMTS10
ADAMTS12 ADAMTS13 ADAMTS14 ADAMTS15 ADAMTS16 ADAMTS17 ADAMTS19 ADAMTS2 ADAMTS20 ADAMTS3 ADAMTS4 ADAMTS5 ADAMTS6 ADAMTS7 ADAMTS8 ADAMTS9 ADAMTS9-AS2 ADAMTSL1 ADAMTSL2 ADAMTSL3 ADAMTSL4 ADAMTSL5 ADAP1 ADAP2 ADAR
ADARB1 ADARB2 ADAT1 ADAT2 ADAT3 ADCK1 ADCK2 ADCK5 ADCY1 ADCY10 ADCY2 ADCY3 ADCY4 ADCY5 ADCY8 ADCY9 ADCYAP1 ADCYAP1R1 ADD1 ADD2 ADD3 ADGB ADGRA1 ADGRA2 ADGRA3
ADGRB2 ADGRB3 ADGRD1 ADGRE1 ADGRE2 ADGRE3 ADGRE5 ADGRF2P ADGRF3 ADGRF4 ADGRG2 ADGRG3 ADGRG5 ADGRG6 ADGRL1 ADGRL2 ADGRL4 ADGRV1 ADH4 ADH5 ADHFE1 ADI1 ADIPOR1 ADIPOR2 ADIRF
ADISSP ADK ADM ADM2 ADM5 ADNP ADNP2 ADO ADORA2B ADORA3 ADPGK ADPRH ADPRM ADPRS ADRA1A ADRA1B ADRA1D ADRA2A ADRA2B ADRA2C ADRB1 ADRB2 ADRM1 ADSL ADSS1
ADSS2 ADTRP AEBP1 AEBP2 AEN AFAP1 AFAP1-AS1 AFAP1L2 AFDN AFDN-DT AFF1 AFF2 AFF4 AFG1L AFG3L1P AFG3L2 AFMID AFP AFTPH AGA AGAP1 AGAP11 AGAP3 AGBL2 AGBL3
AGBL5 AGER AGFG1 AGFG2 AGGF1 AGK AGL AGMAT AGMO AGO1 AGO2 AGO3 AGO4 AGPAT1 AGPAT2 AGPAT3 AGPAT4 AGPAT5 AGPS AGR2 AGR3 AGRN AGT AGTPBP1 AGTR1
AGTRAP AHCTF1 AHCY AHCYL1 AHCYL2 AHDC1 AHI1 AHI1-DT AHNAK AHNAK2 AHR AHSA1 AHSA2P AHSG AHSP AICDA AIDA AIF1 AIF1L AIFM1 AIFM2 AIG1 AIM2 AIMP1 AIMP2
AIP AIPL1 AIRE AIRIM AJM1 AJUBA AK1 AK2 AK3 AK4 AK5 AK7 AK8 AK9 AKAIN1 AKAP1 AKAP10 AKAP11 AKAP12 AKAP13 AKAP17A AKAP4 AKAP5 AKAP7 AKAP8
AKAP8L AKAP9 AKIP1 AKIRIN1 AKIRIN2 AKNA AKR1A1 AKR1B1 AKR1B10 AKR1B15 AKR1C1 AKR1C2 AKR1C3 AKR1C4 AKR1D1 AKR1E2 AKR7A2 AKR7A2P1 AKT1 AKT1S1 AKT2 AKT3 AKTIP ALAD ALAS1
ALB ALCAM ALDH16A1 ALDH18A1 ALDH1A1 ALDH1A2 ALDH1A3 ALDH1B1 ALDH1L1 ALDH1L2 ALDH2 ALDH3A1 ALDH3A2 ALDH3B1 ALDH4A1 ALDH5A1 ALDH6A1 ALDH7A1 ALDH9A1 ALDOA ALDOC ALG1 ALG10 ALG10B ALG11
ALG12 ALG13 ALG14 ALG1L1P ALG1L2 ALG2 ALG3 ALG5 ALG6 ALG8 ALG9 ALK ALKAL2 ALKBH1 ALKBH2 ALKBH3 ALKBH4 ALKBH5 ALKBH6 ALKBH7 ALKBH8 ALLC ALMS1 ALMS1P1 ALOX12
ALOX12P2 ALOX15B ALOX5 ALOX5AP ALOXE3 ALPI ALPK1 ALPK2 ALPK3 ALPL ALS2 ALS2CL ALX1 ALX3 ALX4 ALYREF AMACR AMBP AMD1 AMDHD1 AMDHD2 AMER1 AMER3 AMFR AMH
AMHR2 AMIGO1 AMIGO2 AMIGO3 AMMECR1L AMN AMN1 AMOTL1 AMOTL2 AMPD2 AMPH AMT AMTN AMZ1 AMZ2 AMZ2P1 ANAPC1 ANAPC10 ANAPC11 ANAPC13 ANAPC15 ANAPC16 ANAPC2 ANAPC4 ANAPC5
ANAPC7 ANG ANGEL1 ANGEL2 ANGPT1 ANGPT2 ANGPT4 ANGPTL1 ANGPTL2 ANGPTL4 ANGPTL5 ANGPTL8 ANK1 ANK2 ANK3 ANKAR ANKDD1A ANKEF1 ANKFY1 ANKH ANKHD1 ANKHD1-EIF4EBP3 ANKIB1 ANKK1 ANKLE1
ANKLE2 ANKMY1 ANKMY2 ANKRA2 ANKRD1 ANKRD10 ANKRD11 ANKRD12 ANKRD13A ANKRD13B ANKRD13C ANKRD13C-DT ANKRD13D ANKRD16 ANKRD17 ANKRD18A ANKRD18B ANKRD18DP ANKRD2 ANKRD20A1 ANKRD20A11P ANKRD20A2P ANKRD20A3P ANKRD20A4P ANKRD20A5P
ANKRD20A8P ANKRD20A9P ANKRD22 ANKRD24 ANKRD26 ANKRD27 ANKRD28 ANKRD30BL ANKRD31 ANKRD33 ANKRD33B ANKRD34A ANKRD34B ANKRD34C ANKRD35 ANKRD36 ANKRD36B ANKRD36BP2 ANKRD37 ANKRD39 ANKRD40 ANKRD40CL ANKRD42 ANKRD44 ANKRD45
ANKRD46 ANKRD49 ANKRD50 ANKRD52 ANKRD53 ANKRD54 ANKRD55 ANKRD6 ANKRD63 ANKRD65 ANKRD9 ANKS1A ANKS1B ANKS3 ANKS4B ANKS6 ANKZF1 ANLN ANO10 ANO2 ANO3 ANO4 ANO5 ANO6 ANO8
ANP32A ANP32B ANP32E ANPEP ANTKMT ANTXR1 ANTXR2 ANXA1 ANXA11 ANXA2 ANXA2P2 ANXA2R ANXA3 ANXA4 ANXA5 ANXA6 ANXA7 ANXA8 ANXA8L1 ANXA9 AOC2 AOC4P AOPEP AOX1 AOX2P
AP1AR AP1B1 AP1G1 AP1G2 AP1M1 AP1M2 AP1S1 AP1S2 AP1S3 AP2A1 AP2A2 AP2B1 AP2M1 AP2S1 AP3B1 AP3B2 AP3D1 AP3M1 AP3M2 AP3S1 AP3S2 AP4B1 AP4E1 AP4M1 AP4S1
AP5M1 AP5S1 AP5Z1 APAF1 APBA1 APBA2 APBA3 APBB1 APBB2 APBB3 APC APC2 APCDD1 APCDD1L APCS APEH APEX1 APEX2 APH1A APH1B API5 APIP APLF APLN APLNR
APLP1 APLP2 APMAP APOA1 APOA2 APOA5 APOB APOBEC1 APOBEC3B APOBEC3C APOBEC3D APOBEC3F APOBEC3G APOBR APOC1 APOC1P1 APOC2 APOC3 APOC4 APOC4-APOC2 APOD APOE APOH APOL1 APOL2
APOL3 APOL6 APOLD1 APOM APOO APOOL APP APPBP2 APPL1 APPL2 APRT APTX AQP10 AQP11 AQP2 AQP3 AQP5 AQP6 AQP7 AQP7P1 AQP7P3 AQP8 AQR AR ARAF
ARAP1 ARAP2 ARAP3 ARB2A ARB2BP ARC ARCN1 AREL1 ARF1 ARF3 ARF4 ARF5 ARF6 ARFGAP1 ARFGAP2 ARFGAP3 ARFGEF1 ARFGEF2 ARFGEF3 ARFIP1 ARFIP2 ARFRP1 ARG1 ARG2 ARGFXP2
ARGLU1 ARHGAP1 ARHGAP10 ARHGAP11A ARHGAP11B ARHGAP12 ARHGAP17 ARHGAP18 ARHGAP19 ARHGAP19-SLIT1 ARHGAP21 ARHGAP22 ARHGAP23 ARHGAP24 ARHGAP25 ARHGAP26 ARHGAP27 ARHGAP28 ARHGAP29 ARHGAP30 ARHGAP31 ARHGAP32 ARHGAP33 ARHGAP4 ARHGAP42
ARHGAP44 ARHGAP45 ARHGAP5 ARHGAP5-AS1 ARHGAP8 ARHGAP9 ARHGDIA ARHGDIB ARHGEF1 ARHGEF10 ARHGEF10L ARHGEF11 ARHGEF12 ARHGEF15 ARHGEF16 ARHGEF17 ARHGEF18 ARHGEF19 ARHGEF2 ARHGEF25 ARHGEF26 ARHGEF26-AS1 ARHGEF28 ARHGEF3 ARHGEF38
ARHGEF39 ARHGEF40 ARHGEF6 ARHGEF7 ARHGEF9 ARID1A ARID1B ARID2 ARID3A ARID3B ARID4A ARID4B ARID5A ARID5B ARIH1 ARIH2 ARIH2OS ARK2N ARL1 ARL10 ARL11 ARL13B ARL14 ARL14EP ARL15
ARL16 ARL17A ARL2 ARL2-SNX15 ARL2BP ARL3 ARL4A ARL4C ARL4D ARL5A ARL5B ARL5C ARL6 ARL6IP1 ARL6IP4 ARL6IP5 ARL6IP6 ARL8A ARL8B ARL9 ARMC1 ARMC10 ARMC12 ARMC2 ARMC3
ARMC5 ARMC6 ARMC7 ARMC8 ARMC9 ARMCX3 ARMCX4 ARMCX5 ARMCX5-GPRASP2 ARMCX6 ARMH1 ARMH3 ARMH4 ARNT ARNT2 ARPC1A ARPC1B ARPC2 ARPC3 ARPC4 ARPC4-TTLL3 ARPC5 ARPC5L ARPIN ARPIN-AP3S2
ARPP19 ARRB1 ARRB2 ARRDC1 ARRDC1-AS1 ARRDC2 ARRDC3 ARRDC4 ARRDC5 ARSB ARSD ARSG ARSI ARSK ARSL ART1 ART4 ART5 ARTN ARV1 ARVCF ARX AS3MT ASAH1 ASAH2B
ASAP1 ASAP2 ASAP3 ASB1 ASB11 ASB13 ASB15 ASB16 ASB16-AS1 ASB2 ASB3 ASB4 ASB5 ASB6 ASB7 ASB8 ASB9 ASB9P1 ASCC1 ASCC2 ASCC3 ASCL1 ASCL2 ASCL3 ASCL4
ASF1A ASF1B ASGR1 ASGR2 ASH1L ASH2L ASIC1 ASIC2 ASIC4 ASIP ASL ASMTL-AS1 ASNS ASNSD1 ASPA ASPH ASPHD1 ASPHD2 ASPM ASPN ASPNAT ASPSCR1 ASRGL1 ASS1 ASTE1
ASTN1 ASTN2 ASXL1 ASXL2 ASXL3 ATAD1 ATAD2 ATAD2B ATAD3A ATAD3B ATAD5 ATCAY ATE1 ATF1 ATF2 ATF3 ATF4 ATF5 ATF6 ATF6B ATF7 ATF7IP ATF7IP2 ATG10 ATG101
ATG12 ATG13 ATG14 ATG16L1 ATG16L2 ATG2A ATG2B ATG3 ATG4A ATG4B ATG4C ATG4D ATG5 ATG7 ATG9A ATG9B ATIC ATL1 ATL2 ATL3 ATM ATMIN ATN1 ATOH1 ATOH7
ATOH8 ATOSA ATOSB ATOX1 ATP10D ATP11A ATP11B ATP12A ATP13A1 ATP13A2 ATP13A3 ATP1A1 ATP1A1-AS1 ATP1A3 ATP1B1 ATP1B2 ATP1B3 ATP1B4 ATP2A1 ATP2A2 ATP2A3 ATP2B2 ATP2B4 ATP2C1 ATP2C2
ATP4B ATP5F1A ATP5F1B ATP5F1C ATP5F1D ATP5F1E ATP5IF1 ATP5MC1 ATP5MC2 ATP5MC3 ATP5ME ATP5MF ATP5MF-PTCD1 ATP5MG ATP5MJ ATP5PB ATP5PD ATP5PF ATP5PO ATP6AP1 ATP6AP2 ATP6V0A1 ATP6V0A2 ATP6V0A4 ATP6V0B
ATP6V0C ATP6V0CP3 ATP6V0D1 ATP6V0D2 ATP6V0E1 ATP6V0E2 ATP6V1A ATP6V1B2 ATP6V1C1 ATP6V1D ATP6V1E1 ATP6V1F ATP6V1G1 ATP6V1G2 ATP6V1H ATP7A ATP7B ATP8A1 ATP8A2 ATP8B1 ATP8B2 ATP8B3 ATP8B4 ATP9A ATP9B
ATPAF1 ATPAF2 ATPSCKMT ATR ATRAID ATRIP ATRN ATRNL1 ATRX ATXN1 ATXN10 ATXN1L ATXN2 ATXN2L ATXN3 ATXN7 ATXN7L1 ATXN7L2 ATXN7L3 ATXN7L3B ATXN8OS AUH AUNIP AUP1 AURKA
AURKAIP1 AURKB AUTS2 AVEN AVIL AVL9 AVPI1 AVPR1B AVPR2 AXDND1 AXIN1 AXIN2 AXL AZGP1 AZGP1P1 AZI2 AZIN1 AZIN2 B2M B3GALNT1 B3GALNT2 B3GALT2 B3GALT4 B3GALT5-AS1 B3GALT6
B3GAT1 B3GAT2 B3GAT3 B3GLCT B3GNT1 B3GNT2 B3GNT3 B3GNT4 B3GNT5 B3GNT6 B3GNT7 B3GNT8 B3GNT9 B4GALNT1 B4GALNT2 B4GALNT4 B4GALT1 B4GALT2 B4GALT3 B4GALT4 B4GALT5 B4GALT6 B4GALT7 B9D1 B9D2
BABAM1 BABAM2 BACC1 BACE1 BACE1-AS BACE2 BACH1 BACH2 BAD BAG1 BAG2 BAG3 BAG4 BAG5 BAG6 BAGE BAGE2 BAGE3 BAGE4 BAGE5 BAHCC1 BAHD1 BAIAP2 BAIAP2L1 BAIAP2L2
BAIAP3 BAK1 BAMBI BANF1 BANK1 BANP BAP1 BARD1 BARHL1 BARX1 BARX2 BASP1 BASP1-AS1 BATF BATF2 BATF3 BAX BAZ1A BAZ1B BAZ2A BAZ2B BBC3 BBIP1 BBLN BBOF1
BBS1 BBS10 BBS12 BBS2 BBS4 BBS5 BBS7 BBS9 BBX BCAM BCAP29 BCAP31 BCAR1 BCAR3 BCAS2 BCAS3 BCAS4 BCAT1 BCAT2 BCCIP BCDIN3D BCKDHA BCKDHB BCKDK BCL10
BCL11A BCL11B BCL2 BCL2A1 BCL2L1 BCL2L11 BCL2L12 BCL2L13 BCL2L15 BCL2L2 BCL2L2-PABPN1 BCL3 BCL6 BCL6B BCL7A BCL7B BCL7C BCL9 BCL9L BCLAF1 BCO2 BCOR BCR BCRP2 BCRP3
BCS1L BDH1 BDH2 BDKRB1 BDKRB2 BDNF BDNF-AS BDP1 BEAN1 BECN1 BEND3 BEND4 BEND5 BEND6 BEST1 BEST2 BEST3 BEST4 BET1 BET1L BEX1 BEX2 BEX3 BEX4 BEX5
BFAR BFSP1 BGLAP BHLHA15 BHLHA9 BHLHE40 BHLHE41 BHMT BICC1 BICD1 BICD2 BICDL1 BICDL3P BICRA BICRAL BID BIK BIN1 BIN2 BIN3 BIRC2 BIRC3 BIRC5 BIRC6 BIRC7
BIVM BIVM-ERCC5 BKGD BLCAP BLID BLK BLM BLMH BLNK BLOC1S1 BLOC1S1-RDH5 BLOC1S2 BLOC1S3 BLOC1S4 BLOC1S5 BLOC1S5-TXNDC5 BLOC1S6 BLTP1 BLTP2 BLVRA BLVRB BLZF1 BMAL1 BMAL2 BMERB1
BMF BMI1 BMP1 BMP10 BMP2 BMP2K BMP4 BMP6 BMP7 BMP8A BMP8B BMPER BMPR1A BMPR1B BMPR2 BMS1 BMS1P1 BMS1P4 BNC1 BNC2 BNIP1 BNIP2 BNIP3 BNIP3L BNIP5
BOC BOD1 BOD1L1 BOD1L2 BOK BOK-AS1 BOLA1 BOLA2 BOLA2B BOLA3 BOLA3-DT BOLL BOP1 BORA BORCS5 BORCS6 BORCS7 BORCS7-ASMT BORCS8 BORCS8-MEF2B BPGM BPHL BPI BPIFA2 BPIFB2
BPNT1 BPNT2 BPTF BRAF BRAP BRAT1 BRCA1 BRCA2 BRCC3 BRD1 BRD10 BRD2 BRD3 BRD3OS BRD4 BRD7 BRD8 BRD9 BRF1 BRF2 BRI3 BRI3BP BRICD5 BRINP1 BRINP2
BRINP3 BRIP1 BRIX1 BRK1 BRME1 BRMS1 BRMS1L BROX BRPF1 BRPF3 BRSK1 BRSK2 BRWD1 BRWD1-AS1 BRWD3 BSCL2 BSDC1 BSG BSN BSN-DT BSND BSPRY BST1 BST2 BTAF1
BTBD1 BTBD10 BTBD17 BTBD18 BTBD19 BTBD2 BTBD3 BTBD6 BTBD7 BTBD8 BTBD9 BTC BTD BTF3 BTF3L4 BTG1 BTG2 BTG3 BTG4 BTK BTN1A1 BTN2A1 BTN2A2 BTN2A3P BTN3A1
BTN3A2 BTNL10P BTRC BUB1 BUB1B BUB3 BUD13 BUD31 BYSL BZW1 BZW2 C10orf53 C10orf55 C10orf67 C10orf71 C10orf88 C10orf90 C10orf95 C11orf16 C11orf21 C11orf24 C11ORF48 C11orf52 C11orf58 C11orf65
C11orf68 C11orf71 C11orf86 C11orf87 C11orf91 C11orf96 C12orf42 C12orf43 C12orf56 C12orf57 C12orf60 C12orf71 C12orf75 C12orf76 C14orf119 C14orf132 C14orf180 C14orf39 C14orf93 C15orf40 C15orf61 C15orf62 C16orf46 C16orf54 C16orf86
C16orf95 C16orf96 C17orf100 C17orf107 C17orf58 C17orf75 C18ORF21 C18orf32 C18orf54 C18orf63 C19orf12 C19orf25 C19orf33 C19orf44 C19orf47 C19orf48P C19orf53 C19orf73 C19orf81 C1D C1GALT1 C1GALT1C1 C1orf115 C1orf116 C1orf122
C1orf159 C1orf174 C1orf198 C1orf21 C1orf210 C1orf216 C1orf220 C1orf226 C1orf35 C1orf50 C1orf52 C1orf53 C1orf54 C1orf56 C1orf74 C1orf94 C1QBP C1QC C1QL1 C1QL3 C1QL4 C1QTNF1 C1QTNF2 C1QTNF5 C1QTNF6
C1R C1RL C1RL-AS1 C1S C20orf141 C20orf144 C20orf203 C20orf204 C20orf96 C21orf58 C21orf91 C22orf23 C22orf31 C22orf39 C22orf46P C2CD2 C2CD2L C2CD3 C2CD4A C2CD4B C2CD4D C2CD5 C2orf15 C2orf42 C2orf66
C2orf68 C2orf69 C2orf72 C2orf76 C2orf78 C2orf81 C3 C3AR1 C3orf18 C3orf38 C3orf49 C3orf52 C3orf62 C3orf70 C3orf80 C4BPB C4orf33 C4orf36 C4orf46 C4orf51 C5 C5AR1 C5AR2 C5orf15 C5orf22
C5orf24 C5orf34 C5orf46 C5orf47 C5orf52 C5orf63 C6orf118 C6orf120 C6orf132 C6orf136 C6orf141 C6orf52 C6orf62 C6orf89 C7 C7orf25 C7orf57 C8B C8G C8orf33 C8orf34 C8orf44 C8orf44-SGK3 C8orf48 C8orf58
C8orf74 C8orf76 C8orf82 C9orf163 C9orf40 C9orf43 C9orf50 C9orf72 C9orf78 C9orf85 CA1 CA10 CA11 CA12 CA13 CA14 CA2 CA3 CA4 CA5A CA5B CA5BP1 CA7 CA8 CA9
CAAP1 CAB39 CAB39L CABCOCO1 CABIN1 CABLES1 CABLES2 CABP1 CABP5 CABYR CACFD1 CACHD1 CACNA1D CACNA1E CACNA1G CACNA1H CACNA1S CACNA2D1 CACNA2D2 CACNA2D3 CACNA2D4 CACNB1 CACNB3 CACNB4 CACNG2
CACNG3 CACNG6 CACNG7 CACTIN CACTIN-AS1 CACUL1 CACYBP CAD CADM1 CADM2 CADM3 CADM4 CADPS CADPS2 CAGE1 CAHM CALB1 CALB2 CALCA CALCB CALCOCO1 CALCOCO2 CALCR CALCRL CALD1
CALHM3 CALHM4 CALHM5 CALHM6 CALM1 CALM2 CALM3 CALML4 CALN1 CALR CALR3 CALU CAMK1 CAMK1D CAMK2A CAMK2D CAMK2G CAMK2N1 CAMK2N2 CAMK4 CAMKK1 CAMKK2 CAMKMT CAMKV CAMLG
CAMSAP1 CAMSAP2 CAMSAP3 CAMTA1 CAMTA2 CAND1 CAND2 CANT1 CANX CAP1 CAP2 CAPG CAPN1 CAPN10 CAPN11 CAPN12 CAPN13 CAPN15 CAPN2 CAPN5 CAPN6 CAPN7 CAPN8 CAPNS1 CAPRIN1
CAPRIN2 CAPS CAPS2 CAPZA1 CAPZA2 CAPZA3 CAPZB CARD10 CARD11 CARD16 CARD17P CARD19 CARD6 CARD8 CARD8-AS1 CARD9 CARF CARHSP1 CARINH CARM1 CARMIL1 CARMIL3 CARMN CARNMT1 CARS1
CARS2 CARTPT CASC15 CASC2 CASC3 CASD1 CASK CASKIN1 CASKIN2 CASP1 CASP10 CASP2 CASP3 CASP4 CASP6 CASP7 CASP8 CASP8AP2 CASP9 CASQ1 CASS4 CAST CASTOR1 CASTOR2 CASTOR3P
CASZ1 CAT CATIP CATSPER2P1 CATSPER4 CATSPERD CATSPERE CATSPERG CATSPERT CAV1 CAV2 CBFA2T2 CBFA2T3 CBFB CBL CBLB CBLC CBLIF CBLL1 CBLN1 CBLN3 CBR1 CBR3 CBR4 CBS
CBX1 CBX2 CBX3 CBX3P2 CBX4 CBX5 CBX6 CBX7 CBX8 CBY1 CBY3 CC2D1A CC2D1B CC2D2B CCAR1 CCAR2 CCBE1 CCDC102A CCDC102B CCDC106 CCDC107 CCDC110 CCDC112 CCDC116 CCDC117
CCDC12 CCDC120 CCDC121 CCDC122 CCDC124 CCDC126 CCDC127 CCDC13 CCDC134 CCDC136 CCDC137 CCDC138 CCDC14 CCDC142 CCDC144A CCDC144BP CCDC144CP CCDC146 CCDC148 CCDC149 CCDC15 CCDC150 CCDC152 CCDC157 CCDC159
CCDC163 CCDC167 CCDC169 CCDC169-SOHLH2 CCDC17 CCDC171 CCDC172 CCDC174 CCDC175 CCDC178 CCDC18 CCDC180 CCDC181 CCDC183 CCDC184 CCDC186 CCDC190 CCDC191 CCDC197 CCDC198 CCDC22 CCDC24 CCDC25 CCDC27 CCDC28A
CCDC28B CCDC3 CCDC32 CCDC34 CCDC38 CCDC40 CCDC42 CCDC43 CCDC47 CCDC50 CCDC51 CCDC57 CCDC59 CCDC6 CCDC61 CCDC63 CCDC66 CCDC68 CCDC69 CCDC7 CCDC70 CCDC71 CCDC71L CCDC73 CCDC74A
CCDC74B CCDC77 CCDC78 CCDC8 CCDC80 CCDC81 CCDC82 CCDC83 CCDC85A CCDC85B CCDC85C CCDC86 CCDC87 CCDC88A CCDC88B CCDC88C CCDC9 CCDC90B CCDC92 CCDC93 CCDC97 CCDC9B CCER1 CCIN CCK
CCKBR CCL1 CCL15 CCL16 CCL2 CCL20 CCL24 CCL25 CCL26 CCL27 CCL3 CCL4 CCL5 CCL7 CCL8 CCM2 CCN1 CCN2 CCN3 CCNA1 CCNA2 CCNB1 CCNB1IP1 CCNB2 CCNC
CCND1 CCND2 CCND3 CCNDBP1 CCNE1 CCNE2 CCNF CCNG1 CCNG2 CCNH CCNI CCNI2 CCNJ CCNJL CCNK CCNL1 CCNL2 CCNO CCNP CCNQ CCNT1 CCNT2 CCNYL1 CCP110 CCPG1
CCR1 CCR10 CCR3 CCR4 CCR5 CCR6 CCR7 CCR9 CCRL2 CCS CCSAP CCSER1 CCSER2 CCT2 CCT3 CCT4 CCT5 CCT6A CCT6A2P CCT6A3P CCT6B CCT7 CCT8 CCT8L2 CCZ1
CCZ1B CD101 CD109 CD14 CD151 CD160 CD164 CD177 CD180 CD1D CD200 CD200R1 CD200R1L CD22 CD226 CD24 CD247 CD248 CD27 CD274 CD276 CD2AP CD2BP2 CD300LG CD320
CD33 CD34 CD37 CD3D CD3G CD40 CD44 CD46 CD47 CD52 CD53 CD55 CD58 CD59 CD5L CD6 CD63 CD68 CD69 CD7 CD70 CD72 CD74 CD79A CD80
CD81 CD82 CD83 CD84 CD8A CD9 CD93 CD99L2 CD99P1 CDA CDADC1 CDAN1 CDC123 CDC14A CDC14B CDC16 CDC20 CDC20B CDC23 CDC25A CDC25B CDC25C CDC26 CDC27 CDC34
CDC37 CDC37L1 CDC40 CDC42 CDC42BPA CDC42BPB CDC42BPG CDC42EP1 CDC42EP2 CDC42EP3 CDC42EP4 CDC42EP5 CDC42SE1 CDC42SE2 CDC45 CDC5L CDC6 CDC7 CDC73 CDCA2 CDCA3 CDCA4 CDCA5 CDCA7 CDCA7L
CDCA8 CDCP1 CDH1 CDH10 CDH11 CDH13 CDH15 CDH17 CDH18 CDH2 CDH23 CDH24 CDH3 CDH5 CDH6 CDH8 CDHR1 CDHR2 CDHR4 CDHR5 CDIN1 CDIP1 CDIPT CDK1 CDK10
CDK11A CDK11B CDK12 CDK13 CDK14 CDK15 CDK16 CDK17 CDK18 CDK19 CDK2 CDK20 CDK2AP1 CDK2AP2 CDK3 CDK4 CDK5 CDK5R1 CDK5R2 CDK5RAP1 CDK5RAP2 CDK5RAP3 CDK6 CDK7 CDK8
CDK9 CDKAL1 CDKL1 CDKL2 CDKL3 CDKL4 CDKL5 CDKN1A CDKN1B CDKN1C CDKN2A CDKN2A-AS1 CDKN2AIP CDKN2B CDKN2B-AS1 CDKN2C CDKN2D CDKN3 CDNF CDO1 CDON CDPF1 CDR2 CDR2L CDRT15P3
CDS1 CDS2 CDT1 CDV3 CDX1 CDX2 CDX4 CDYL2 CEACAM1 CEACAM18 CEACAM19 CEACAM20 CEACAM21 CEACAM22P CEACAM5 CEACAM8 CEBPA CEBPB CEBPD CEBPE CEBPG CEBPZ CECR2 CECR3 CECR7
CEL CELA1 CELA2A CELF1 CELF2 CELF3 CELF4 CELF6 CELSR2 CELSR3 CEMIP CEMP1 CENATAC CEND1 CENPA CENPB CENPBD1P CENPC CENPE CENPF CENPH CENPI CENPK CENPL CENPM
CENPN CENPO CENPP CENPQ CENPS CENPS-CORT CENPT CENPU CENPV CENPW CEP104 CEP112 CEP120 CEP126 CEP128 CEP131 CEP135 CEP15 CEP152 CEP162 CEP164 CEP170 CEP170B CEP19 CEP192
CEP20 CEP250 CEP290 CEP295 CEP350 CEP41 CEP43 CEP44 CEP55 CEP57 CEP57L1 CEP63 CEP68 CEP70 CEP72 CEP76 CEP78 CEP83 CEP85 CEP85L CEP89 CEP95 CEP97 CEPT1 CER1
CERCAM CERK CERKL CERS1 CERS2 CERS4 CERS5 CERS6 CERT1 CES1 CES1P1 CES2 CES3 CETN1 CETN2 CETN3 CETN4P CFAP100 CFAP107 CFAP119 CFAP141 CFAP184 CFAP20 CFAP206 CFAP20DC
CFAP210 CFAP221 CFAP263 CFAP276 CFAP298 CFAP299 CFAP36 CFAP410 CFAP418 CFAP43 CFAP45 CFAP46 CFAP52 CFAP53 CFAP57 CFAP58 CFAP61 CFAP68 CFAP69 CFAP70 CFAP73 CFAP74 CFAP77 CFAP90 CFAP91
CFAP95 CFAP96 CFAP97 CFAP97D1 CFD CFDP1 CFH CFI CFL1 CFL1P1 CFL2 CFLAR CFLAR-AS1 CFP CFTR CGA CGAS CGB1 CGB2 CGB3 CGB5 CGB7 CGB8 CGGBP1 CGN
CGNL1 CGREF1 CGRRF1 CH25H CHAC1 CHAC2 CHAF1A CHAF1B CHAMP1 CHAT CHCHD1 CHCHD10 CHCHD2 CHCHD3 CHCHD4 CHCHD5 CHCHD6 CHCHD7 CHCT1 CHD1 CHD1L CHD2 CHD3 CHD4 CHD5
CHD6 CHD7 CHD8 CHD9 CHDH CHEK1 CHEK2 CHERP CHFR CHGA CHGB CHI3L2 CHIC1 CHIC2 CHID1 CHIT1 CHKA CHL1 CHLSN CHM CHML CHMP1A CHMP1B CHMP2A CHMP2B
CHMP3 CHMP4A CHMP4B CHMP4C CHMP5 CHMP6 CHN1 CHN2 CHORDC1 CHP1 CHP2 CHPF CHPF2 CHPT1 CHRAC1 CHRD CHRDL2 CHRFAM7A CHRM1 CHRNA1 CHRNA2 CHRNA3 CHRNA5 CHRNA6 CHRNA7
CHRNA9 CHRNB1 CHRNB2 CHRNB4 CHRND CHRNE CHST1 CHST10 CHST11 CHST12 CHST13 CHST14 CHST15 CHST2 CHST3 CHST4 CHST6 CHST7 CHST8 CHST9 CHSY1 CHSY3 CHTF18 CHTF8 CHTOP
CHUK CHURC1 CHURC1-FNTB CIAO1 CIAO2A CIAO2B CIAO3 CIAPIN1 CIART CIB1 CIB2 CIBAR1 CIBAR1-DT CIC CIDEC CIDECP1 CIITA CILK1 CILP CILP2 CIMAP1B CIMAP1C CIMAP1D CIMAP3 CIMIP5
CIMIP6 CINP CIP2A CIPC CIRBP CIRBP-AS1 CIROZ CIRSR CISD1 CISD2 CISD3 CISH CIT CITED1 CITED2 CITED4 CIZ1 CKAP2 CKAP2L CKAP4 CKAP5 CKB CKLF CKLF-CMTM1 CKMT1A
CKMT1B CKMT2 CKS1B CKS2 CLASP1 CLASP2 CLASRP CLBA1 CLCC1 CLCF1 CLCN2 CLCN3 CLCN4 CLCN5 CLCN6 CLCN7 CLCNKA CLCNKB CLDN1 CLDN11 CLDN12 CLDN14 CLDN15 CLDN16 CLDN19
CLDN23 CLDN25 CLDN3 CLDN4 CLDN6 CLDN7 CLDN9 CLDND1 CLDND2 CLEC11A CLEC14A CLEC16A CLEC18A CLEC18B CLEC18C CLEC1A CLEC2B CLEC3A CLEC3B CLEC4C CLEC4M CLGN CLHC1 CLIC1 CLIC2
CLIC3 CLIC4 CLINT1 CLIP1 CLIP2 CLIP4 CLK1 CLK2 CLK4 CLMB CLMN CLMP CLN3 CLN5 CLN6 CLN8 CLNS1A CLOCK CLP1 CLPB CLPP CLPTM1 CLPTM1L CLPX CLRN1
CLRN1-AS1 CLRN2 CLSPN CLSTN1 CLSTN2 CLSTN3 CLTA CLTB CLTC CLTCL1 CLU CLUH CLUHP3 CLUL1 CLVS1 CLXN CLYBL CMAS CMBL CMC1 CMC2 CMC4 CMIP CMKLR1 CMPK1
CMPK2 CMSS1 CMTM2 CMTM3 CMTM4 CMTM6 CMTM7 CMTM8 CMTR1 CMTR2 CNBD2 CNBP CNDP2 CNEP1R1 CNFN CNGA3 CNGB3 CNIH1 CNIH2 CNIH3 CNIH4 CNKSR1 CNKSR3 CNMD CNN1
CNN2 CNN3 CNNM1 CNNM2 CNNM3 CNNM4 CNOT1 CNOT10 CNOT11 CNOT2 CNOT3 CNOT4 CNOT6 CNOT6L CNOT7 CNOT8 CNP CNPPD1 CNPY1 CNPY2 CNPY3 CNPY4 CNR1 CNR2 CNRIP1
CNST CNTD1 CNTFR CNTLN CNTN1 CNTN4 CNTN5 CNTNAP1 CNTNAP2 CNTNAP3 CNTNAP3B CNTNAP4 CNTNAP5 CNTROB COA1 COA3 COA4 COA5 COA6 COA7 COA8 COASY COBL COBLL1 COCH
